Organism: Xenopus laevis
Source: Gene Ontology annotations
Aspect: molecular function
Evidence codes: IEA electronic annotation

Genes annotated directly: enables, IEA (5):
- fmo2.L
- fmo3.L (flavin containing dimethylaniline monoxygenase 3 L homeolog)
- fmo5.2.L (flavin containing dimethylaniline monoxygenase 5 gene 2 L homeolog)
- fmo5.2.S (flavin containing dimethylaniline monoxygenase 5 gene 2 S homeolog)
- fmo5.L (flavin containing dimethylaniline monoxygenase 5 gene 1 L homeolog)

GO term: N,N-dimethylaniline monooxygenase activity
Catalysis of the reaction: N,N-dimethylaniline + NADPH + H+ + O2 = N,N-dimethylaniline N-oxide + NADP+ + H2O.
Identifier: GO:0004499
Synonyms: dimethylaniline monooxygenase (N-oxide-forming) activity; methylphenyltetrahydropyridine N-monooxygenase activity
Parent terms: is a oxidoreductase activity, acting on paired donors, with incorporation or reduction of molecular oxygen, NAD(P)H as one donor, and incorporation of one atom of oxygen
